Organism: Mus musculus
Source: Gene Ontology annotations
Aspect: biological process
Evidence codes: IBA biological aspect of ancestor; IC inferred by curator; IDA direct assay; IEA electronic annotation; IMP mutant phenotype; ISA sequence alignment; ISO sequence orthology; ISS sequence or structural similarity

Genes annotated directly (17):
- Appl2 (adaptor protein, phosphotyrosine interaction, PH domain and leucine zipper containing 2): involved in, IMP PMID:19661063; ISS; IEA; ISO
- Cartpt (CART prepropeptide): involved in, ISO; IEA
- Cers1 (ceramide synthase 1): involved in, IMP PMID:30605666
- Grb10 (growth factor receptor bound protein 10): involved in, IMP PMID:15664450
- Gsk3a (glycogen synthase kinase 3 alpha): involved in, IEA; ISO
- Lep (leptin): involved in, ISS; IEA; ISO
- Lmbrd1 (LMBR1 domain containing 1): acts upstream of or within, IMP (occurs in cardiac muscle cell) PMID:24078630
- Ostn (osteocrin): acts upstream of or within, IDA PMID:15044443
- Pea15a (proliferation and apoptosis adaptor protein 15A): involved in, ISS; IEA; ISO
- Pid1 (phosphotyrosine interaction domain containing 1): involved in, IMP (happens during cellular response to insulin stimulus) PMID:21080215; IBA; IEA; ISO
- Prkca (protein kinase C, alpha): acts upstream of or within, IMP PMID:11923480
- Rhoq (ras homolog family member Q): involved in, IC PMID:11821390
- Sh2b2 (SH2B adaptor protein 2): acts upstream of or within, ISA (negatively regulates D-glucose import across plasma membrane) PMID:14578283
- Sirt6 (sirtuin 6): involved in, IMP PMID:20141841
- Stxbp3 (syntaxin binding protein 3): acts upstream of or within, IDA PMID:12297296; IMP PMID:12297296
- Tnf (tumor necrosis factor): acts upstream of or within, IDA PMID:12068289 | involved in, ISO; IEA
- Upk3b (uroplakin 3B): involved in, IMP PMID:20832057

Genes annotated directly: involved in, ISO (6):
Esr1, Ace, Enpp1, Grk2, Myc, Ahi1

GO term: negative regulation of D-glucose import across plasma membrane
Any process that stops, prevents, or reduces the frequency, rate or extent of the import of the hexose monosaccharide glucose into a cell.
Identifier: GO:0046325
Synonyms: down regulation of glucose import; down-regulation of glucose import; downregulation of glucose import; negative regulation of glucose import; negative regulation of glucose uptake
Parent terms: is a negative regulation of D-glucose transmembrane transport; is a regulation of D-glucose import across plasma membrane
Regulates: negatively regulates D-glucose import across plasma membrane
